Organism: Drosophila melanogaster
Source: Gene Ontology annotations
Aspect: biological process
Evidence codes: IEA electronic annotation; IMP mutant phenotype

Genes annotated directly (12):
- ATP7 (ATP7): involved in, IMP PMID:16251357
- EcR (Ecdysone receptor): involved in, IMP PMID:30293839
- mys (myospheroid): involved in, IEA
- N (Notch): involved in, IEA
- Nna1 (Nna1 carboxypeptidase): involved in, IMP PMID:20620870
- Oatp74D (Organic anion transporting polypeptide 74D): involved in, IMP PMID:30293839
- Pi3K92E (Phosphatidylinositol 3-kinase 92E): involved in, IMP PMID:16182527
- ppan (peter pan): involved in, IMP PMID:10359593
- Pten (Phosphatase and tensin homolog): involved in, IMP PMID:16182527
- RecQ4 (RecQ4 helicase): involved in, IMP PMID:18755177
- Smn (survival motor neuron): involved in, IMP PMID:12783845
- unk (unkempt): involved in, IMP PMID:1339381

Further genes annotated to more specific terms (152):
Raf, Torsin, pan, egl, lgs, Lcp9, His2A:CG33865, Stat92E, Top1, Sec23, His2A:CG33850, sgg, His2A:CG33823, CrebA, htl, trn, Eogt, Alh, SoxN, Pu, His2A:CG33826, knk, Eip63E, nom, kirre,
Ser, His2A:CG33835, ush, jar, Msp300, Gug, His2A:CG33832, asrij, ash2, arm, lola, His2A:CG33829, deltaCOP, srp, rl, Apc, ouib, His2A:CG33820, SPARC, EloB, BthD, Moe, AdamTS-A, Kdm2, pyr,
His2A:CG33808, pll, crp, nsl1, Drp1, sds22, wech, rho, nau, His2A:CG33838, akirin, kn, rhea, Sin3A, nvd, His2A:CG33862, pygo, mTor, skd, ens, upd3, ap, His2A:CG33814, prc, Set2,
mir-92b, Pvr, scrib, fz2, polo, mbc, klar, Marf, Elp3, Mef2, Dad, caps, sas, tub, Poxm, pav, SrpRbeta, serp, Pkg21D, Lcp65Ab1, gbb, spz, wg, Mmp1, D,
dlg1, btsz, His2A:CG33844, Lcp2, Lcp65Ag1, Hand, upd2, ft, Lcp1, Khc, His2A:CG33817, Tl, ck, dpp, chic, His2A:CG33847, Kdm5, Sec13, Ras85D, Mes2, lms, hop, ths, verm, l(2)gl,
Gyc76C, gammaCOP, His2A:CG33841, Cht2, Lcp3, loh, lz, sns, CG5800, eya, bsd, pnt, bs, sty, hh, obst-A, chn, ecd, fz, Axn, heix, His2A:CG31618, scb, Sar1, Apc2,
ast, tum

GO term: larval development
The process whose specific outcome is the progression of the larva over time, from its formation to the mature structure. The larva is the early, immature form of an that at birth or hatching is fundamentally unlike its parent and must metamorphose before assuming the adult characters.
Identifier: GO:0002164
Parent terms: is a multicellular organism development; is a post-embryonic development; is a animal gross anatomical part developmental process
Child terms with annotated genes: instar larval development (72); larval heart development (5); larval visceral muscle development (9); larval somatic muscle development (56); larval lymph gland hemopoiesis (25)
